# positive regulation of circadian rhythm

Organism: Bos taurus
Source: Gene Ontology annotations
Aspect: biological process
Evidence codes: IEA electronic annotation

Any process that activates or increases the frequency, rate or extent of a circadian rhythm behavior.

Genes annotated directly: involved in, IEA (6):
BMAL1, BMAL2, BTRC, CLOCK, KAT5, THRAP3

Identifier: GO:0042753
Synonyms: up regulation of circadian rhythm; up-regulation of circadian rhythm; upregulation of circadian rhythm
Parent terms: is a regulation of circadian rhythm; is a positive regulation of biological process
Regulates: positively regulates circadian rhythm
